# neuronal dense core vesicle exocytosis

Organism: Mus musculus
Source: Gene Ontology annotations
Aspect: biological process
Evidence codes: IEA electronic annotation; IMP mutant phenotype; ISO sequence orthology

The secretion of molecules (e.g. neuropeptides, insulin-related peptides or neuromodulators such as serotonin and dopamine) contained within a neuronal dense core vesicle by fusion of the granule with the plasma membrane of a neuron in response to increased cytosolic calcium levels.

Genes annotated directly (3):
- Cadps (Ca2+-dependent secretion activator): involved in, ISO
- Unc13a (unc-13 homolog A): involved in, IMP PMID:23229896; ISO; IEA
- Unc13b (unc-13 homolog B): involved in, IMP PMID:23229896; IEA

Further genes annotated to more specific terms (7):
- Syt6 (synaptotagmin VI)
- Syt10 (synaptotagmin X)
- Stxbp2 (syntaxin binding protein 2)
- Snap25 (synaptosomal-associated protein 25)
- Stxbp3 (syntaxin binding protein 3)
- Stxbp1 (syntaxin binding protein 1)
- Rims1 (regulating synaptic membrane exocytosis 1)

Identifier: GO:0099011
Parent terms: is a dense core granule exocytosis
Child terms with annotated genes: presynaptic dense core vesicle exocytosis (7); postsynaptic dense core vesicle exocytosis (1)
